# PMC3435504-msb201237-s2.xls-Supp_Table_4a-REST_REST

Organism: Homo sapiens
Source: Harmonizome dataset Rummagene Transcription Factor Associations 2026
Set type: transcription factor
Association: gene-transcription factor associations from automated text-mining of biomedical literature
Measurement: association by text-mining

Genes (97):
ADAM15 ADORA2B ANK1 ANTKMT APLP1 ARMH3 ARRB1 ATN1 ATP6V0A1 ATP6V1B2 BEX1 C2CD2 CA10 CALM1 CAMKV CDK5R1 CLSTN1 CRAT CRH CRIP2 DHPS DNM3 DYRK1A EGR3 FBXL15
GAS6 GDAP1L1 GGA1 GPR6 GRM4 GRM8 HGSNAT HPCA HRH3 HSP90AA1 HTR5A IBA57 INA ISCU JADE2 KCNH4 KCNK12 KLHL26 L1CAM LRRC75B LRRK1 MAPK11 MAPK8IP1 MMP24 MYRF
NCLN NEFH NENF NOX5 NQO1 NRXN2 P2RX1 PCNT PDP1 PIM2 PIP4K2B PISD PLEKHB2 POU4F3 PPA1 PSD PTPA PTPRN RNF11 RPH3A RPS6KA4 RUNDC3A SAMHD1 SCAMP5 SEC14L5
SECTM1 SEMA3F SEPHS2 SIRT3 SIX5 SLC12A5 SLC6A12 SLC8A2 SST STIM1 STMN3 SYP TASP1 TECPR2 TMEM53 TMEM9B TRAP1 VGF WNT10B ZNF335 ZNF646 ZNF668

Study: PMC3435504
